embryonic/larval gut
Drosophila melanogaster, FlyBase phenotype annotations (phenotypic class, or the anatomical structure affected)

Structure consisting of the embryonic/larval foregut, midgut and hindgut.

Identifier: FBbt:00007512
Parent terms: is a gut; part of embryonic/larval alimentary canal
Child terms with annotated genes: embryonic/larval foregut (39); embryonic/larval midgut (111); embryonic/larval hindgut (60); larval caeca region (52); larval enterocyte (3)

Genes whose perturbation gives this phenotype (11):
- PolE1 (DNA polymerase epsilon subunit 1): PolE1<pl10R> (third instar larval stage) PMID:21898761
- hop (hopscotch): hop<2> (embryonic stage) PMID:36861793
- shot (short stop): shot<k04204> (embryonic stage) PMID:16879616
- mol (moladietz): mol<e02670> (germline clone) PMID:20567495
- Stat92E (Signal-transducer and activator of transcription protein at 92E): Stat92E<HJ> (embryonic stage) PMID:36861793; Stat92E<06346> (embryonic stage) PMID:36861793
- drn (doctor no): drn<GS10567> (embryonic stage) PMID:36861793; drn<2> (embryonic stage) PMID:36861793; drn<1> (embryonic stage) PMID:36861793; 1 more
- tll (tailless): tll<g> PMID:22252491
- bgm (bubblegum): bgm<1> (larval stage) PMID:26893370
- upd1 (unpaired 1): upd1<YM55> (embryonic stage) PMID:36861793
- hkb (huckebein): hkb<351> (embryonic stage) PMID:38275142; hkb<391> (embryonic stage) PMID:38275142; hkb<A321R1> (embryonic stage) PMID:38275142; 3 more
- dome (domeless): dome<G0282> (embryonic stage) PMID:36861793

Further genes annotated to more specific terms (176):
abd-A, AkhR, Alk, alpha-Spec, amd, AMPKalpha, arr, Atg101, Atg2, Atg8a, babo, bap, barr, baz, bcd, beta-Spec, betaTub60D, bin, bly, bmm, bowl, br, BRWD3, btd, byn,
Ca-alpha1D, cact, cad, CG14435, cgd, chic, cnc, Col4a1, corto, crb, croc, csw, da, daw, Delta, Dfd, Diap1, dib, dom, dpp, drm, Dronc, dsl, dve, e(y)3,
ea, EcR, Egfr, egh, Eip75B, Eip93F, emc, ems, fand, fkh, fog, FoxK, fs(1)MY18, gbb, Gp93, Gsc, Hem, hh, hid, Hinfp, HLH54F, hoka, ida, if, Inx2,
kn, Kr, kst, l(1)air1, l(1)air10, l(1)air11, l(1)air12, l(1)air16, l(1)air3, l(1)air4, l(1)air5, l(1)air6, l(1)air9, l(1)dd3, l(2)gl, La, lab, LanA, lin, Mad, MAPk-Ak2, Mcr, Med, Mef2, Mekk1,
mesh, mew, mib2, Mmp2, mmy, mod, mor, mr, Mtmr6, Mtp, mxc, Myc, Myo31DF, Myo61F, mys, Myt1, N, nej, NFAT, Nopp140, otp, p38b, P5CDh1, pbl, Pex5,
pHCl-2, phtm, pit, pn, Pngl, pnt, ppl, Ptp52F, puc, Raf, Ras85D, raw, rept, retn, rib, ripp, Rok, rols, sad, sax, Ser, shd, shg, shn, sim,
sisA, Smox, sna, spo, sqh, srp, stmA, sxc, Syx1A, thr, tin, tkv, Tm1, tnc, tor, Trf2, trh, trx, Tsp2A, udt, upd3, vn, wal, wg, woc,
zip
